Transcription factor: YBX3 (Y-box binding protein 3)
Species: Homo sapiens
Database: ChEA3 tissue library, muscle
Content: genes co-expressed with the factor in samples of this tissue

Co-expressed genes (300):
RP11-497J7.2 RP3-369A17.6 AC073109.2 BDP1P NT5C3AP1 AC008074.1 PRRG2 GAL3ST1 HLA-DOB MTMR14 ELL3 AC002985.3 RP11-793H13.10 AURKC HCST ARPC4-TTLL3 RP11-15K19.2 FCN3 CAST RASAL3 RP11-468E2.4 ZFP91-CNTF TYROBP CCDC47 CHURC1-FNTB
ZFP2 LENG1 CYP2T1P PMF1-BGLAP ZAP70 SH3GL1P3 BLVRB ABLIM2 KHK CD79B ZHX1-C8orf76 DTX2P1 CAPN14 MACO1 SLC6A13 PARD6A CRACDL KRI1 LRRC23 NOS2 LIX1L TERF2 ZKSCAN8P1 TRIM63 PEX11G
RP11-343C2.11 MAP7D1 NUP88 BRME1 KIF17 ZNF143 TJAP1 UBE2M SGF29 SNHG28 EIF4G1 OPTN RAD23A RRP12 KDM1B DEPDC5 NOC4L EIF1 CCDC124 ZNF335 EIF2B4 GPR34 AC068533.7 MRPS22 UPF2
SLC25A33 PIWIL4 IRX6 TDRKH NHEJ1 THOC5 ZCWPW1 WDR25 GPS1 LHPP ZNF852 DNTTIP1 EXOC3L2 NOSTRIN ILKAP ACTR5 SHLD1 MUTYH GPX4 GMPR RBMY2UP MTND1P1 DLGAP5P1 RP11-275N1.3 MRPS15
RP11-536C10.9 GPM6BP1 GPM6BP2 KB-1582A10.2 RP1-85D24.4 TSPY18P TSPY19P IGHVIII-47-1 IGHVIII-25-1 TUBB1P2 CYP4F36P MTND2P3 PNPLA4P1 RP11-108F14.1 RP5-1014O16.10 AC010141.1 GU182352.6 IGKV2D-38 RP11-790L1.3 TSPY23P USP9YP8 IGLV10-67 RP11-24P24.1 TP53TG3GP AB019438.66
AC005042.1 AC006499.9 AC008622.1 AC008641.1 AC010154.2 AC011380.1 AC012363.1 AC016734.1 AC018902.1 AC022210.1 AC026449.1 AC055866.1 AC063956.1 AC063956.2 AC069499.1 AC073130.2 AC087651.1 AC098784.1 AC104581.1 AC105009.1 AC126407.1 AL049872.1 AL135842.1 AL138751.1 AL158839.1
AL162426.1 AL356135.1 AP000350.8 AP001888.1 CDY19P CH17-184J24.2 CH17-223I5.7 CR759815.1 CR847794.1 CTD-3216D2.4 DNAJC19P2 GU182339.6 GU182343.5 GU182351.11 GU182354.3 GU182354.5 GU182358.3 IGHD1-1 IGHD1-14 IGHD1-20 IGHD1-26 IGHD1-7 IGHD1OR15-1A IGHD1OR15-1B IGHD2-21
IGHD3-16 IGHD4-11 IGHD4-17 IGHD4-23 IGHD4-4 IGHD4OR15-4A IGHD4OR15-4B IGHD5-12 IGHD5-18 IGHD5-24 IGHD5-5 IGHD5OR15-5A IGHD5OR15-5B IGHD6-13 IGHD6-19 IGHD6-25 IGHD6-6 IGHD7-27 IGHJ1P IGHV1OR16-2 IGHVII-40-1 IGHVIII-22-2 IGLV3-30 KRT18P53 KRTAP9-10P
LL22NC03-23C6.15 MTCYBP6 MTND4LP25 NMTRS-TGA3-1 OFD1P13Y REXO1L9P RP1-66C13.2 RP11-1437A8.7 RP11-145M9.2 RP11-147B8.3 RP11-157B13.10 RP11-17E15.1 RP11-23E10.7 RP11-324E6.8 RP11-366N18.5 RP11-42I10.3 RP11-435I10.6 RP11-441G8.1 RP11-467N20.8 RP11-468N14.3 RP11-468N14.8 RP11-536P16.3 RP11-564H18.1 RP11-630H24.3 RP11-932O9.3
RP5-1174J21.1 RP6-166C19.18 RP6-166C19.23 RPL41P1 SPDYE13 ELOCP10 ELOCP34 ELOCP35 TEX28P1 TEX28P2 TRBD1 TRDD1 TRDD2 TRDD3 TRIM60P10Y TRIM60P8Y TRIM60P9Y TSPY16P TSPY21P USP9YP16 USP9YP23 USP9YP24 VN1R105P WI2-1043J20.1 XXBAC-BCX105G6.11
YWHAEP2 ZNF736P12Y ZYXP1 GU182339.12 GU182347.12 WI2-2221J1.1 IGHVII-15-1 IGHVIII-67-3 RP11-373F14.1 SSX14P RP11-467N20.6 IGHVII-49-1 RP11-548K12.13 IGHV3-25 RP11-760D2.9 TRAPPC2P7 RP11-417P24.1 UBDP1 GU182360.3 IGHVII-53-1 RP4-655C5.7 GU182351.6 IGKV2-19 IGHVII-62-1 IGHVII-26-2
RP6-166C19.16 MTND4LP21 RP11-373D7.1 CT47A10 CT47A2 CT47A3 CT47A4 CT47A5 CT47A8 CT47A9 CH17-184J24.3 CH17-184J24.4 CH17-220P3.1 CH17-220P3.2 CH17-220P3.3 RP11-275O4.4 IGHVII-22-1 IGHV3-32 RP13-34L8.8 LL22NC03-84E4.8 RP11-429G17.2 KSR1P1 RPS29P28 RP5-1021I20.7 IGKV2D-19
